Organism: Mus musculus (genes given as human orthologs)
Source: Harmonizome dataset ENCODE Transcription Factor Binding Site Profiles
Set type: transcription factor binding site profile
Association: gene-transcription factor binding site profile associations by binding of transcription factor near transcription start site of gene in cell line
Measurement: transcription factor DNA-binding by ChIP-seq

Genes (2283):
TCN2, DYNLT2B, MAN1B1, MIR148A, DDX55, PBXIP1, RPL27A, ST13, SRR, ORC6, C19orf53, TSPYL1, ABHD11, CEP97, TXNDC9, ZFR, FAM76B, ABCC10, SDC4, MASP1, LONRF1, CA13, SGMS1, MRPL45, IRAK1BP1,
CHSY1, VPS33A, MEIG1, SLC25A39, CYP20A1, PNPO, HOXC5, TWNK, CHIT1, LIPN, ABCF1, ZNF317, CLTA, ZC3H10, MEPCE, BNIP3L, GID4, TARS1, RHOA, PHLDA3, MIS12, ZHX2, LRRC58, TMEM185B, FBXL3,
SLC35B1, FLVCR2, SLC20A2, ID2, EMP3, ETV1, NADK, MRPL41, TXNDC12, DTYMK, TRIP6, MOB1B, SLC7A5, WDR7, RFESD, PSENEN, ATRAID, ARL8A, GATA4, SNORD35B, RABEP1, SLC30A3, HAGH, PRPF39, ZNF608,
C1orf174, IFI30, HOXC11, ERCC6L, ZNF365, BDH2, PSMG4, RNH1, ALDH6A1, RIOK2, GNAI2, TEX2, INTS6, FAABTP, RBM4B, TUBA1B, MTDH, MCCC2, GAA, ANP32B, SPHK1, SNORA17B, TEN1, RALB, MED13,
AXL, NPM1, AMD1P2, NFATC3, METTL17, IP6K1, LUC7L3, ZBTB21, KIF20B, SNORA44, NDST1, MBD5, SLC39A11, ALDH3A2, RUFY1, S100A10, TCP11L2, FAXC, GAREM2, HBP1, DCLRE1C, THUMPD2, CXCL9, GLYR1, SNRPA,
POP7, WDCP, XPOT, VDAC1, TTLL11, SMAD7, NOL11, HNRNPH3, NUBPL, PUS7L, NOL4, SLC19A1, UGP2, NPTN, PDCD6IP, VARS1, PITRM1, ARF4, REEP3, RFTN2, RAN, ATF1, TCERG1, PCDHGB3, TMEFF2,
MCM2, H2AC12, ACAT1, PRKG2, HAUS6, HOGA1, TRIB1, ABCA8, MPND, CXCL1, TOM1L2, PGD, DAP, PARP3, BTBD7, PRKCSH, TSR1, SMCR8, H3C3, CFL1, CERS6, CCDC126, NME1, FAM53A, PER1,
SLC35E4, ATP6V1H, FLII, POLR2L, RPAIN, NEURL1, HSF2, MTFP1, BBS7, SPOUT1, HMG20A, SPACA7, C1QTNF2, SNORD43, IPO4, ATP6V0C, FSAF1, TIAM1, IRAK4, IGFLR1, MLX, GTPBP2, ASIC3, CAP1, KLHL22,
DDIAS, STAC3, ALMS1, DNAJC16, TCIRG1, AP4M1, RPS12, RBM18, SLC4A1AP, SLC6A15, PCBP1, REXO2, ANXA5, SRPK2, TRIM68, PGRMC2, SERF2, TMEM97, SUPT16H, ZNF408, PRKG1, IER5, PPCS, GPALPP1, CDC42EP1,
NAT8, CFDP1, SIRT1, HAPSTR1, AARS1, CAVIN4, ATG10, H2BC12, SLC5A6, LRFN4, YBX2, WTAP, PES1, RCC1, TASP1, GSTM1, OMP, HNRNPM, RPL13A, GFUS, LRIG3, GTF2H5, RAD51B, B3GNT9, CLCN7,
FCHO2, GCC2, RAPSN, SNORA52, UBC, PRR5, NOP10, HMOX1, TRMT1, CALCOCO1, SIRT6, PRXL2B, AMPD2, TMEM186, REV1, CNPPD1, MRPS18C, AHCYL2, SSC5D, RNASEK, LRRC8A, PIP5K1C, COPS7A, RNF123, MRGPRE,
NDUFV1, PLPBP, CLBA1, ATP8B3, NDUFA7, RXYLT1, CLCN2, TJP3, PELP1, HACL2, CWF19L2, CANX, MCOLN1, ACOT6, ESPL1, GOLGA2, IRS2, GDI2, SLC23A2, QTGAL, TOP3A, AGT, PCDHGC3, CAMTA1, PTPA,
RIMOC1, PLSCR1, MINK1, MICAL1, PEPD, KHK, RCAN1, BACH1, ANXA6, ARFGEF2, EEF1G, SRRM3, CLTC, TBPL1, ZBTB11, ATP6V0B, FAM20C, TIMM22, SCLY, COQ7, CHTF8, GNS, C1QBP, OGDHL, CYP2J2,
CC2D1B, ACO2, DDX11, TANK, DPH3, GLA, MSMO1, UBXN4, SYNE3, SRSF3, FBXO10, HHIPL1, SNX30, SF3B5, HELQ, LRIG2, DTNBP1, MLXIP, SLC68A1, RAI14, ABRACL, TBL2, PCNA, MATR3, TOM1,
PCBP4, NOP56, TRAF6, TRAPPC8, ADAMTS6, LZTS2, ARHGAP12, HCFC1R1, TOMM6, TNFSF13B, SMYD4, CETN3, LTAP1, PHB1, KLF9, HMGA2, KLHL20, HOXA11, RNASEL, SLC38A7, CCNYL1, MLH3, STT3A, LONP1, EIF1B,
LMBRD2, CCDC167, LIN52, PLBD2, AP1G1, SIRAL2, EP300, DERL1, VGF, HECTD3, GTPBP10, SGSH, RHOC, PARL, CDK7, DYRK1B, TMEM86A, TMEM43, RCOR3, BANP, RAB3GAP2, FGD6, RSRC1, TRMT6, ZNF146,
PHACTR4, XPO1, BIVM, VPS26C, HSCB, HERPUD1, CAND1, E2F8, EAF2, FAM76A, WDR4, PNPLA7, SETD5, HOXC6, CUL5, TBC1D17, ALDH2, TOPORS, SIPA1L3, GABARAP, GGN, ATPAF2, MORC2, GINS4, HLA-DMA,
SNORD19, C19orf47, AP1S2, LRRN4CL, SCAND1, NAPA, GLMP, TAF8, CALR, LY96, RRAGB, PRELID3A, TBC1D20, MIR5100, LAPTM4B, CHAF1A, CYP27A1, PSMD9, GRPEL2, LMNB1, KLC4, TSR3, IGF2BP2, RBKS, FAM107B,
STARD13, KLF3, PARD6A, DNAAF10, RXFP4, PLA2G4A, IMP4, FNIP2, EIF4G1, SNX8, SCD5, PALM2AKAP2, PYCR3, HDAC5, PIP4K2C, HOXA1, CCAR1, PJA2, TSC22D4, MYBBP1A, TNPO1, TMEM127, OSBPL2, ALKBH5, CIZ1,
GTF3C6, SLC36A1, RESF1, MEGF10, CDK4, TSACC, RETREG1, PTP4A3, AFF4, IRGM, ATP5MG, HNRNPK, OXNAD1, NPAT, TRIM8, SELENOW, LGALS1, CUEDC2, VMA12, NR6A1, PFDN2, CLK2, MAN2C1, RAB22A, MAFG,
SNORD99, DYM, NEAT1, PABPC1, WBP2, PSMA4, PTDSS1, ARMCX4, SEPTIN11, GPR39, DPAGT1, TMEM144, VPS8, NAA50, KCNIP2, FERRY3, ATE1, U2AF2, RPLP2, RHOD, RNF185, P2RX4, ABHD10, VPS11, TBC1D5,
TET3, PBDC1, MICOS13, H2BC26, ITGA5, MAX, SOCS2, DNAJB11, IRF2BP2, UBA1, POLR3A, SUB1, SUPT3H, AP2M1, TSLIG1, PRKAG2, RSPRY1, VAPA, XRN2, RARA, USP9X, CHCHD4, GEM, KDSR, WASHC4,
ORAI2, SLC25A33, PLA1A, ADAMTSL4, TMEM132A, RPP38, MIR762, S100A6, NUDCD3, NACA, CLUH, HSD17B7, USP32, PTEN, AMMECR1L, C4orf17, KLF16, EPHX1, CHAF1B, GAS2L3, STT3B, SNORD52, MEX3D, MAFF, H1-5,
SLC26A11, COL1A2, UNK, TMC6, UROS, SLC38A6, ARSA, NMNAT3, PHF20L1, KPNA6, SLC10A6, CLN5, MPV17, EML4, SNORD4A, DBP, ZFP91, MCM7, VAT1, EIF1, BAHCC1, DPP7, GRAMD2B, CAMKK1, PWWP2B,
KDM3A, FTH1, RAB5A, METTL2A, CTNS, FOXRED2, DCTN4, OSBPL1A, DEPDC1B, SLC25A32, CDKN2C, SNORA21, GAPDH, PRKAR2B, TIMM9, SLC31A2, S100A3, DNAJC13, TIGD2, TCTA, STK40, ATP5PB, MRPS18A, PRKAR1A, SEMA3E,
B3GAT3, FOXP4, SDAD1, EGLN2, MAPK3, AMD1, SELENOH, CNDP2, ZBTB25, PIERCE1, PCED1A, MED4, RLIM, STX4, PRKCE, RPUSD4, OTUD3, SLC25A10, GOT2, BTBD19, PTK2, ZNRF3, IGBP1, MIR135B, GNA13,
SGTA, TYMS, HNRNPA3, LPIN3, SPP1, APEX1, NEDD4, ACAA2, IDUA, PGK1, UTP23, TCEAL1, IFRD1, ZNF764, TMED10, PEDS1, MC1R, TXLNG, TMEM38B, CCDC43, MAST2, TTK, CADM4, TMEM106B, CFAP119,
COQ4, FBXO33, MAGT1, CLCA1, MCM3, TM7SF3, ZBTB40, PICALM, DLX2, ATP7A, ADAR, DOLK, BPTF, DHX29, VPS26A, PSAP, PET117, DCAF11, RMP64, PRSS8, SUGT1, ELK1, RPPH1, SLC7A1, SPRING1,
B9D1, C2orf42, MRPL43, UBAP2, CYTH3, CFAP418, TOP1, RPS6KA5, LDAH, WIPF2, FBP2, RCBTB1, IDH1, SOCS5, PMS2, CLP1, UTP4, UBE2F, INTU, FBXW4, PRMT3, SMNDC1, DCUN1D1, MDN1, GTF2H1,
TRAPPC6A, SLC35A5, SUCO, SLC38A1, ADNP, UBFD1, NEK2, TBCCD1, NAGLU, MARF1, EIF5A2, HK2, TMEM238, ORC4, MBTD1, VAC14, KAT5, GSKIP, MED28, PBRM1, NUP188, AP5S1, POPDC2, HNRNPH2, KRTCAP2,
TMEM11, PHC2, ARRB2, KAT14, ATP6V0E1, SCAMP3, MMS19, AVL9, UBR5, DHX33, GOLGA3, LIPT2, PHGDH, FOXM1, LHFPL7, ZC3H3, ARMCX2, CBX5, HSP90B1, LAMTOR1, LONRF3, ZNFX1, BRF2, RAB20, CREBRF,
CMTM3, DNPEP, SH3GLB1, PUM2, IMPACT, MANF, ZNF623, HPS6, UQCC5, HMGCL, TPPP, LCORL, BCL7A, PSMA7, KANSL2, DHPS, HIF1A, HAS2-AS1, MCRIP1, ACTG1, S100A4, HNRNPDL, EDEM3, MYO5A, JUNB,
ATG14, PDGFRB, FBXO7, HJURP, PTPDC1, CDK5RAP3, WDR59, FTL, TSC22D2, RALBP1, AATF, SPACA9, CD24, ESR2, GTF2A1, OSBP, EIF2S1, OXT, EIF4B, TTC21A, EBNA1BP2, DHX9, RANBP2, RPA1, USP27X,
SNORD32A, HMGN2, NNT, SUMO3, HSDL1, XRRA1, RAD9A, AKR1B1, FBXO48, VPS35L, AMDHD2, SMAD6, ZNF609, PTPRS, GPX1, COMMD4, ATXN2, GBX2, ATP6V0D1, SLC35B3, CLCN6, GPATCH3, AREG, GNPAT, CCNG2,
LNPK, KLRG2, PTGS2, TMEM192, AARSD1, PDXK, SOAT1, LIPG, INF2, PAXIP1, CATSPERD, RPLP1, HERPUD2, DNAAF19, SLC35B4, HS2ST1, XTBD1, DGAT2, MFSD11, MICAL2, LSS, RRP9, TUG1, FKBP11, ACAP2,
WRAP53, PANK3, MEGF9, PIGP, FBXL6, PDE4A, C8orf82, PIM3, BST2, DVL2, CHID1, PRUNE2, ARV1, SET, SLC30A5, GTF2F1, LAPTM4A, VPS41, KLHL28, ILF3, SLC39A6, HSBP1, MTCH1, LGMN, GET3,
KAT7, CTDP1, DUSP18, SERAC1, ANKRD16, PLTP, ARAP1, ANKMY2, ZGPAT, SCARNA17, MYL12A, FKBP9, FAM180A, SERPINB9, HSPA8, LAMTOR4, RBM38, RNF19B, TNFSF8, CSTB, MTSS2, PTMA, SPNS1, CCDC86, GADD45B,
GALT, ATF2, BABAM2, SLC25A14, FGF11, MFF, PATL1, ARFRP1, EGR2, TRIM55, PTPN7, OTOS, KIF5B, TESC, EHMT2, IRGC, EIF4EBP1, TTC3, MRPL36, AP3D1, NAA40, PNISR, BBC3, SUPV3L1, SGO1,
VMA22, VPS37C, TMEM47, KRT83, NRAS, EPG5, VPS35, ODAD3, PKN1, TRAPPC2L, SKAP2, SLC35F6, UNG, LACTB2, UBN1, AIP, KDM4B, SEC24C, HNRNPA1, MECR, ZSWIM4, UBXN6, MGAT1, SLC61A1, PLS3,
ZBED6, ATF7IP, WASHC5, LIN54, TATDN2, GATB, MED11, ASB2, NUS1, ARL5B, MAPKAPK3, JPH1, SLC66A2, OLR1, ZBTB10, HES1, HSPA9, RAB5B, PTBP1, TRAF1, MCM8, ZBTB24, PEAK1, SKP2, SENP8,
HOXC12, DNAJB9, HBQ1, LARGE1, FMNL3, RNFT2, PHC3, SRM, LIG3, PIAS2, WIPI1, MRPL2, HMGN1, ZDHHC17, CNPY3, FADD, ZCWPW1, GNPTG, PIP5K1A, POLR2H, KDM3B, CDC25A, HPS3, SPRYD4, CSTF1,
CTIF, GCSH, SLC35E3, EPS15L1, KIAA0513, SPART, FHOD1, TMEM126A, TUBB3, MRPL23, SLC12A6, HDGF, RNF181, DDX5, TTLL12, SNX2, SMC3, THRAP3, CNPY2, FBXL2, GNAS-AS1, C5orf52, GTF2IRD2, AVPI1, BRAT1,
SLC11A1, HOXA7, HERC1, TNK2, POPDC3, TPST2, ZBTB26, ADAM10, FLCN, RRS1, ILDR2, MOSPD1, YPEL2, SMIM19, RNLS, TMEM33, DENND6A, SEC61A2, PPA1, GNPDA1, PDCD2L, ATP6V1E1, ARHGAP23, THOC6, DEPDC7,
RIC1, COMMD10, DCXR, SGIP1, ARMC9, TSC1, PAK1IP1, DBI, PUS10, RPL23A, RAB11FIP1, CCDC22, NARF, SURF1, FIG4, TBK1, DOK4, MIR142, FAM171B, TMEM101, ZNF526, RCHY1, TIMM8A, MSANTD2, SLC33A1,
C9orf85, TPRKB, FOXD1, STAM2, DDT, DLG1, TMUB1, CIB1, EFNA5, CDCA3, USP2, YWHAG, ALOXE3, SNORD42B, ACE, GUSB, RPUSD2, M6PR, ACD, CHKA, ANAPC15, TBCEL, FRAS1, HOXC10, ZBTB1,
MAP3K8, ATP6V1D, SUMF1, WARS2, CLMB, SHMT1, MRPS2, TXNDC16, TFAP4, ACKR3, TADA1, SLC33A2, INO80, SNRPB, MRM1, ENO3, UCKL1, COQ8B, MIR22, SKIC8, DNASE2, RRP7A, POGLUT2, RAB21, ATP6V1G1,
ASPSCR1, SNRNP35, MCPH1, BRD10, MCTS2, LMAN1L, RNA45S5, CRY1, MNT, AFG2A, LGALS9, CFLAR, PI4KA, MIR484, ADH5, BHLHE41, PRPF3, URGCP, RAD50, NSMCE2, WSB1, MUL1, SRD5A3, ZC3H11A, CBX6,
LAMTOR5, BTBD8, STC2, TOGARAM1, ADGRE5, MTHFR, RBBP6, CDIP1, YPEL5, HTRA2, TRIM37, SLC16A13, ALAD, KRTAP4-8, RUNX1, ZNF503, HNRNPUL1, ANAPC13, TBC1D15, WDR19, NCEH1, LSM4, UAP1L1, FAM174C, RNF146,
ACTA2, AKT1S1, VPS37B, BMP2K, EEF2K, ETFDH, BLOC1S3, SLC43A1, SYNRG, NANP, CLN3, HOXA11-AS, RUNX3, RAB24, SEC23IP, WDR12, GRAMD4, ARL4C, SNX18, POGLUT3, CMIP, DDX20, ZDHHC1, ACY1, NR1D1,
TEF, VCP, SLC37A4, FOXK2, PPARGC1A, PMM2, TAF6L, ARHGAP1, SLC10A3, OSBPL8, UBE2I, LAMTOR2, U2AF1L4, XIST, RAD51AP1, SWI5, FBXL19, ZZZ3, CCNH, SERTAD2, MCUR1, NME6, LITAF, CEP95, ZNF202,
TCEAL9, WWP2, SCAPER, SLC27A1, DDX3X, RPS11, SYT13, FAM117A, SPECC1, HOOK2, NRDC, CENPH, PKHD1, TANC2, MRRF, UBE2G1, CCDC142, SWAP70, SPAG7, EIF3A, E2F1, SLC9A5, ADCK5, DIAPH1, MKNK1,
MIR615, GET4, BRCA1, ANXA7, OTUD1, SNRNP25, BCAS3, ZFR2, TRIM45, CTSA, STK11IP, RPS6KA2, SNORD35A, LAMP1, IL3RA, ZFP62, STAT3, REM1, TOMM20, RIDA, ANGPT1, PDCD2, COX5A, COPRS, ALG1,
TRUB2, FUCA2, BZW2, WASHC1, SNORD42A, CFAP20, CPT1A, LAP3, CSF1, THUMPD3, VPS16, VMA21, WDSUB1, AIF1L, SLC52A2, TMF1, SHPK, SPG21, UBAP2L, UTP20, SLC16A1, RRAGC, TTC17, SNORD110, SNORD104,
DLEU2, RHNO1, GRN, TMEM60, DNAAF1, ATP5MC1, ODF2, STX6, TM9SF4, UBQLN4, COMMD8, CDCA2, NCKIPSD, ZNF512, ZNF800, PRCP, RCC2, ALDH1L2, AKAP10, ARL6IP5, SEC11C, C8orf76, RAB34, KBTBD2, PRDX6,
IFI27L1, ADH1A, SCYL1, ZNRD2, RHOBTB1, TMEM40, CNOT1, NDUFAF6, YBX1, TGFBR2, DERL2, PPP2R5C, TTC7A, PLIN2, EXOC1, PLA2G5, SLC30A7, TTC7B, NXN, RBM15B, SPRYD7, ATP5F1A, NR3C2, HS3ST3A1, ERCC1,
SELENOS, PDP2, RPL11, ZFYVE1, UQCC3, HABP2, SEPTIN2, RDH11, ADISSP, PSME3IP1, PALM3, PLA2G2E, NAMPT, MACROD1, SIRT2, PPP1R14B, CHEK1, CIPC, DIP2B, SEC14L5, PLCXD2, JTB, MRPL51, NRBF2, EARS2,
FBXO25, CHAC1, ART3, FEN1, NUP50, KMT2E, LRPPRC, CKMT2, TMEM134, U2SURP, NOLC1, SURF2, CFAP57, CS, CHLSN, CENPP, NAGPA, DEGS1, DCLK2, FNDC3B, ENOPH1, PPM1A, UTP18, HEXA, ZXDC,
GAREM1, EXOSC1, DHX35, CHRNA1, ATIC, TMPPE, DAZAP2, NOL8, SAYSD1, UBB, MIEF2, STX3, PSMB3, FOXJ3, SLC48A1, FMR1, KHSRP, KIDINS220, DCTN2, SWSAP1, ARMCX1, PCM1, DDX39B, KDM6A, TMEM9,
WDR77, IRF9, PARP11, RNF40, DPM2, NAPEPLD, ADNP2, CLNS1A, SORD, USP11, DYNLT5, DMP1, C12orf43, KHDRBS1, POLR1G, SLC20A1, TRMT10A, TESK2, COA7, MYDGF, UROD, MAPK12, SLC25A36, MEAK7, HSPH1,
BBS9, MXD4, PI4K2A, CCDC150, CCN4, GOLIM4, ATG2B, DCAF13, CENPB, DACT3, ENOX2, TRIP10, ARL8B, RREB1, KCNN4, YAP1, NSUN6, SESTD1, ATG3, RHEB, URB1, CLPP, ASB18, LZTFL1, NOL6,
RBM48, UBE2Q1, PIAS4, SDE2, ABCA12, TNFRSF21, CPEB4, TTC39A, CIAO1, HOXA3, FAM50A, RBM19, CDV3, WDR43, CUTA, RARG, IGFN1, PIMREG, GCAT, CTSB, MRPS18B, DAZAP1, PMF1, FKBP5, TTC33,
PEX13, ATP6V1A, BCCIP, DCAF7, ARMCX6, ATP6V1F, ICAM4, SLC35H1, INSIG1, UVRAG, QDPR, TBC1D13, RRP8, BAX, LATS2, ATF4, RBM3, GIT2, QTRT1, FDPS, CYRIB, ZNF318, DEPDC1, MYF6, MGRN1,
LRP8, SNX32, NBN, PSMB10, YAF2, SLC37A3, IPO13, PPP1R13L, RPS28, SEC62, TCEAL8, ELOVL5, UBE4B, BSG, RUFY3, PLD3, WEE1, HOXC13, NATD1, R3HCC1, GALK1, KAT6A, SLC38A2, FEM1B, FBXO5,
SLC25A44, CHPF2, ARHGAP35, MAP2K1, IFRD2, WSB2, SCO2, COMMD3, MAP2K3, SNX16, FASN, PPP1R10, TMEM126B, SLC39A13, ZSWIM8, EIF5A, ING5, SPINDOC, CHM, DRG2, LMLN, MFHAS1, RSU1, UBTD1, MFSD1,
VEZT, GGNBP1, GZMK, TTC39B, AFDN, POLR3D, WLS, REX1BD, PPP3R1, PPM1L, VPS18, ILK, KICS2, KRT80, CENPC, NUP88, BHLHE40, TIMM44, CEP57, ZNF563, FDX2, GIGYF2, CISD2, SRSF2, PDK2,
PRSS23, TPP2, USO1, TAF12, KANK2, TMEM150A, DOHH, CEP63, PDP1, CYTIP, PYURF, SNORA17A, KIF11, ELOVL4, TSR2, ATM, GPR137C, KLHL24, POGLUT1, POLK, PARD6B, PPRC1, SPPL3, DDX19B, HOXB7,
CTSD, PFN1, MARK3, EXOSC5, MRPL27, GORASP1, ACYP1, POLG, TMEM169, RAB3A, EEF2, RRN3, PCYOX1L, FANCF, KCTD9, SPHK2, SMG6, ATP5PD, HSPBAP1, CCDC181, CORO1B, GNL3, PRRC2C, RFC1, HDLBP,
SCAF1, PLSCR2, EPB41, PNO1, KTN1, PXT1, CYP8B1, AFG1L, GABARAPL2, PHF20, ALKBH7, TOB2, ATXN3, LAMA5, CAMK1, ARMC1, OSER1, SRFBP1, SARS1, TMEM258, USP39, SLC26A2, KPNB1, NUAK2, PTPN23,
CEP164, ABCB6, ST3GAL4, PEX10, VPS50, ARHGAP25, NRGN, TEX9, MAPRE1, RAB2A, RPL10, PPP1R27, ARMCX3, TICAM1, SLC39A8, MAP2K2, CWC25, C2orf76, EIF5B, SUZ12, LRRC8D, PNPLA2, ATF6B, LRRC24, SACM1L,
DCLK1, GPD1L, CACUL1, COBLL1, DHRS7B, SMDT1, MS4A10, KLF4, EIF4H, FAM91A1, TTI2, CEP162, ARRDC3, TNPO2, TMPRSS9, RBBP4, FBL, CDK17, H4C14, MAN1A2, VDAC2, HOXA4, BOK, ZDHHC16, TMC8,
KIAA0586, TEX10, PRPSAP2, TAF4B, RC3H2, GPT, PLEKHO1, TUBB, RMC1, POP1, NAB2, TRIM25, BRD2, SLC12A7, TAGLN2, EN1, SMAD2, RUBCN, UBE2B, GSTA4, CCDC61, INTS6L, SNN, BAZ2B, MIDN,
SHFL, ST3GAL1, IL1R2, LFNG, TLE6, SPRED1, FKBP1B, IPO7, TTC21B, COQ8A, PPAT, PAICS, RAB9A, ZRANB2, RRAS, QSOX2, SIRAL1, AKAP11, SMPD3, JOSD1, UBXN1, HPS5, FOXO3, YTHDF1, EFTUD2,
DMAC2, POLDIP2, SNORD93, DRC3, PDXDC1, NEURL2, ZNF513, HOXA9, TCOF1, IGF1R, CEP120, KRR1, PTPRVP, ZNF507, SETD3, RMI1, CCM2, SCARB2, ANKRD13A, ELP2, ANKRD24, RABGAP1, ZNF207, TNFAIP3, KCTD2,
ITGB7, C1QTNF6, HPS1, RTF2, STAM, ATP5IF1, DDX39A, EXT2, STK10, GDPGP1, METAP1D, CHCHD3, SLMAP, TRMT5, DUSP4, SEPTIN7, KLF6, AIMP2, METTL27, DCPH1, COMTD1, ZC3H4, GAMT, SLC4A2, NFKBIB,
STEEP1, KANSL1, DUSP3, CHIC1, FBLIM1, PTPN14, WDFY1, CNNM2, FUBP3, CHEK2, KIF26B, LIN28B, MBD1, GYG1, TRIM16, OGFOD3, ARPC5, PTGES2, RPL19, TDG, SLC17A5, ANKRD12, TOP1MT, MARCHF8, SNHG7,
BDH1, DSN1, GGA2, STUB1, MTERF3, MBD6, RAB31, CD164, CPEB2, TP53INP1, NCBP3, XPNPEP3, ETF1, PCGF2, TRMO, CCDC91, KLHL17, SDF4, MTHFD1, FAM13B, APOBR, SRP68, PPCDC, POLD2, SLC25A46,
UQCC6, METAP1, SYPL1, SELENOK, TSPAN4, MICU1, SNAP29, HCFC2, SLC49A4, MXD3, C4orf46, KLHL31, TPP1, EIF4E, GSTA5, BLOC1S1, HOXC4, GPR146, EIF4ENIF1, ATP6V1C1, PECR, PLA2G6, PLAUR, TMEM256, RAB3IL1,
CCT3, TTC13, GPSM2, CDK20, FOSL1, ACSF2, TFIP11, EIF2B5, RPL18, SNORD12, COMMD9, RAB1A, ATP13A3, OSGEP, MAP1LC3B, SNORA3A, SLC35D4, RETREG2, GLB1, EME1, WDR62, TGM1, PARP6, PLAT, CNMD,
WDR81, EIF3F, MGA, CTNNA3, FAM168B, AP3M1, BLNK, NIT1, NPTX1, CBARP, H2AZ1, UBALD1, TSPOAP1, FAM32A, ZNF462, CGN, ERAP1, NUP54, ZNF219, CHD3, MAPRE2, SAE1, AURKA, SEC24A, LDHA,
PYCR2, ANKHD1, RIPK4, CIART, FBH1, NEU1, BCAS2, NUP214, AHR, ANKRD10, RELB, TBC1D24, NUP93, MTCH2, DNAJC8, TRPM7, ALG8, CABP1, EXTL2, CRLF2, ENTPD4, UQCRQ, IL6R, LRRC39, PSME3,
CA14, TGOLN2, NFX1, MAF, ARGLU1, TBC1D25, REPIN1, RAB35, USPL1, SEH1L, CHKB, OGFOD2, DYRK1A, ECSIT, PYROXD1, SLF2, UBA6, YOD1, DPH1, IFT88, ANLN, SNORA61, ZNF729, RPL8, ADK,
LARP1, PPFIA4, POLR2G, IMPDH2, NUFIP1, IMMT, ENO1, NAT10, FHIP2A, EMSY, PITX3, TLCD3A, COQ10B, ZSCAN2, EIF4A1, ARK2N, CD63, PEX1, TIMM10, EIF3B, DYNC1LI1, LPIN2, ARL2, MCCC1, SELENOF,
C15orf62, LMBRD1, STK4, SUPT7L, CACNA1F, GTF2IRD1, USP38, USP54, COPZ1, AGTRAP, B3GALT6, PRR9, MIR22HG, QKI, SCAP, FZD7, AKR7A2, FAHD1, RHEBL1, ZMYND8, DUSP1, HOXD1, MTERF2, RPL3, ZNF367,
BAG2, PRDX4, USP31, RDH5, DEDD2, ACTMAP, ACOX1, STON1, DNPH1, BTF3L4, PGM2, GNL3L, UBLCP1, AKAP1, TLR4, RNASEH2B, TLR6, MTX3, CNOT4, PTP4A1, PC, TMEM131, TRIR, SLC25A19, AP5Z1,
C3AR1, RBM15, TRA2B, TLE3, BCL6, ATP2B1, IGF2R, CUL3, PPP1R8, TTC32, VNN1, ZRSR2, TRIM46, TXN2, RPL34, PARP2, SLC66A1, PARP1, RMND1, CAPN10, ZMYND12, ADHFE1, BRD4, H2BC3, ST6GALNAC3,
SLC47A1, SPRED3, PEA15, DUSP7, PGS1, CARF, PLSCR5, MYO9A, MED17, KLHL21, SS18L1, ZCCHC7, LOX, ARL1, DACT2, SGSM2, C9orf40, PHF5A, BLM, SRXN1, MVB12B, USP15, GOT1, CACYBP, MTFR1L,
SATB2, TARBP1, STMN1, SASH1, SC5D, TENT4A, NDEL1, LIPE, ZFYVE26, GLRX2, ESYT1, G6PC3, SYNJ1, FCGRT, TMED2, GSE1, BCKDHA, ZBTB5, ARF6, KLHL30, MITF, TMEM183A, LIMA1, CFAP74, USP16,
CERT1, TMA16, AUP1, AK8, DTX3, NR1D2, MFAP3L, H2AC25, NBR1, TNRC6C, TP53, PRMT2IP, ZNF292, RPL23, NOP2, ANGPTL2, PUS1, ACTN1, ATOSA, VPS4A, CCNK, WDR89, GBA1, ZYX, NUDT9,
ATOSB, NUCB1, ATG5, ITGB2, DYNLT4, HSPA12A, BCL7C, CEBPA, ICAM5, TMEM147, MIEN1, ADCK1, SIK3, RPL30, CNBD2, LRRC71, NUCLEOLIN, CNR1, SCRT1, PKN2, PRELID1, USP36, GALNS, ESRRA, LMTK2,
YWHAB, OSTM1, CAMK2D, JMY, SEPHS2, LRTOMT, KANSL1L, HIVEP1, CCNT1, BIN1, MTTP, PIKFYVE, CRAT, SCFD2, ZNRF2, CORO7, ASXL2, POLA2, MTREX, DDIT3, FAF1, NAGK, PLA2G12A, SBNO1, HEXD,
ST3GAL5, CCDC9, GNB2, ZC2HC1C, AQP5, USP28, FBXL5, TNS2, ZNF566, PPT1, SSBP4, TXNDC5, GMFB, ABHD17B, SPCS2, IRS1, THAP6, KLF10, SNORA31, CNKSR3, ST6GALNAC4, EXO5, ZNF655, TMCO4, NACC1,
PIP4P1, NUDT6, SOX8, MSTO1, ORAI3, USP5, TBKBP1, PIP4P2

Gene set: USF1_C2C12_mm9_1
